Organism: Homo sapiens
Source: DSigDB
Evidence: PubChem bioassay activity

Targets (4):
- AR (androgen receptor): Potency 0.0053 uM; Potency 21.8724 uM; Ratio Potency (uM) 22.7281 uM
- CFTR (CF transmembrane conductance regulator)
- IL1B (interleukin 1 beta)
- NR3C1 (nuclear receptor subfamily 3 group C member 1): Ratio Potency (uM) 0.00110904 uM; Potency 0.0012 uM; Potency 0.0038 uM; Ratio Potency (uM) 0.00425266 uM

Compound: FLUOCINOLONE ACETONIDE
